Organism: Homo sapiens
Source: DSigDB
Evidence: ChEMBL activity

Targets (1):
- EHMT2 (euchromatic histone lysine methyltransferase 2): Potency 9466.2 nM

Compound: Fenclonine
